Set: QGP1
Species: Homo sapiens
Database: Harmonizome dataset CCLE Cell Line Gene CNV Profiles
Description: Human pancreatic neuroendocrine tumor cell line. (BRENDA Tissue and Enzyme Source Ontology, BTO_0005500)
Set type: cell line
Association: gene-cell line associations by copy number variation of gene across cell lines
Measurement: copy number variation by microarray

High copy number (235):
HELB, TRHDE-AS1, ZFC3H1, TPH2, IRAK3, THAP2, TBC1D15, TMBIM4, LLPH, PTPRR, PTPRB, FAABTP, DYRK2, MRS2P2, LGR5, TSPAN8, TRHDE, RAB21, MSRB3, CAND1, GRIP1, LEMD3, RGMB, RASSF3, WIF1,
TBK1, LINC02389, MIR548C, MIR548Z, KCNMB4, IFNG, IL26, SAXO6, IL22, CNTNAP2, CPSF3, ADAM17, ITGB1BP1, IAH1, LINC00299, EPHA4, CPSF6, MIR1279, TBC1D30, GNS, RPSAP52, HMGA2, LOC100507250, RAP1B, SNORA70G,
ID2, KIDINS220, ASAP2, TAFA2, BEST3, CNOT2, RAB3IP, LYZ, YEATS4, MIR3913-2, LRRC10, CCT2, MIR3913-1, FRS2, NUP107, MBOAT2, SV2C, TBR1, ACKR3, DRC11, GBX2, DNAJC6, MLPH, LRRFIP1, AFF2,
SLC35E3, ASB18, COL6A3, PRLH, RAB17, COPS8, CPM, MDM2, AGAP1, LEPROT, ATL2, CDKL4, ZBTB41, ETNK1, C2CD5, ZDHHC21, TMEM236, MIR4735, HNRNPLL, GEMIN6, LOC375196, DHX57, MORN2, ARHGEF33, SOS1,
F13B, ASPM, MAP4K3, FTO, RGS2, RGS13, RGS1, MIR1278, GLRX2, SLC8A1, LOC728730, GUSBP15, RO60, UCHL5, KCNT2, TMEM178A, THUMPD2, LEPR, SMA4, GTF2H2B, LRATD1, SMN1, SMN2, SERF1B, SERF1A,
ZNF641, H1-7, SLC8A1-AS1, RGS21, RGS18, PEMT, CCDC184, OR10AD1, B3GALT2, CFHR5, ASB8, PFKM, PCED1B-AS1, PCED1B, RASD1, MED9, NT5M, MIR4698, DST, CFHR2, PTCD3, SLC38A4, LINC00938, DBX2, RACGAP1P1,
SOX5, PLEKHA8P1, LGALS9C, AMIGO2, SENP1, TMEM106C, USP32P2, OR4F5, SLC38A1, SCAF11, POLR1A, SLC38A2, COL2A1, ARID2, SLC48A1, RPAP3, ENDOU, RAPGEF3, HDAC7, NELL2, ANO6, VDR, C1orf216, CLSPN, SFPQ,
NCDN, KIAA0319L, PSMB2, AGO4, TFAP2E, ZMYM4, GJB4, GJB5, LCE1D, AGO1, FAM138A, LINC01465, MIRLET7I, MON2, CFHR4, AVPR1A, GJA4, GJB3, ZMYM1, LOC653160, TMEM35B, LOC284661, COL8A2, TEKT2, ADPRS,
AGO3, ZMYM6, DMRTA2, MIR4689, AJAP1, DAP3, MSTO2P, PPM1H, RNF11, MIR4417, C1orf185, TRAPPC3, MAP7D1, GPX7, RXYLT1, KICS2, ACOT7, EPS15, PRPF38A, CC2D1B, ORC1, ZFYVE9, ZYG11A, TTC39A, CDKN2C,
SMIM12, DLGAP3, NRDC, MIR761, SHISAL2A, OSBPL9, DMRTB1, TRABD2B, GPR153, HES3

Low copy number (733):
UBE2L6, IL5RA, CYRIA, SLC41A2, ZNF383, OR13C2, OR13C5, CYP4F11, SAMD5, EWSAT1, GLCE, BCAS3, ZNF585A, ZNF585B, ZNF829, ZNF345, DIPK2B, MIR488, NUTM2G, ASTN1, STXBP5, PRR20B, PRR20A, PRR20C, PRR20E,
PRR20D, HIVEP1, ZNF568, ZNF420, ZNF827, NOX5, BRINP2, KCTD10, RPL6, NAA25, ERP29, TMEM116, TRAFD1, PHETA1, ALDH1A2, EYA2, RASAL1, PAPPA2, CNTN4, VHRT, MYL2, MMAB, UBE3B, GIT2, USP30-AS1,
ALKBH2, OAS1, HECTD4, ADAM1A, FOXN4, FAM74A1, SH2B3, MAPKAPK5-AS1, ALDH2, NAV3, LINC01270, PAQR5, KDM6A, TPCN1, SDS, DRC10, DDX54, RITA1, SLC8B1, SDSL, CFAP73, LHX5, ATXN7L3B, UPP2, OAS2,
PPP1CC, MIR4497, HVCN1, FAM222A-AS1, FAM222A, ANAPC7, TCTN1, TCHP, ARPC3, RAD9B, MVK, ATP2A2, FAM216A, GPN3, VPS29, IFT81, C12orf76, ANKRD13A, UNG, USP30, OAS3, DTX1, RPH3A, MAPKAPK5, CUX2,
SERPINE2, MRPL44, PPTC7, TBX3, HRK, MIR4472-2, PLBD2, LOC100507377, PTPN11, NOPCHAP1, APPL2, C12orf75, KIR2DL1, GAREM1, CCDC63, GLTP, TRPV4, SVOP, DAO, ACAD10, WDFY1, AP1S3, TMEM263, CRY1, RIC8B,
LINC00485, PAH, ASCL1, PEBP1, RFC5, MAP1LC3B2, LINC00173, LOC100505978, TCP11L2, MIR620, GLIPR1L1, CAPS2, RPL23P8, HSPB8, HCFC2, NFYB, MIR618, MIR617, MYF6, MYF5, MIR4699, MTERF2, NT5DC3, TBX5, TBX5-AS1,
GNPTAB, DRAM1, SYCP3, SART3, TMEM119, CORO1C, ISCU, FICD, SELPLG, WASHC3, SP8, MIR3922, SUDS3, CKAP4, BRAP, C12orf42, WSB2, BBS10, METAP2, HAL, ELK3, NOS1, FBXO21, VSIG10, RNFT2,
SPRING1, CCIN, UQCC6, TDG, HSP90B1, MIR3652, GLT8D2, GNE, RECK, GLIPR1L2, GLIPR1, KRR1, KCNC2, ERC1, CTXN1, TIMM44, ELAVL1, WASHC4, CUL3, MIR3685, MIR331, SPIC, ARL1, ALDH1L2, SSH1,
NUP37, CCL25, NUAK1, MIR1252, IGF1, AMDHD1, PMCH, OSBPL8, SLC17A8, PARPBP, LTA4H, USP44, CCDC38, CDK17, XRCC6P5, CCDC59, CCDC60, RNF38, RFX4, LOC100287944, CLTA, ZNF490, LINC00934, DEPDC4, SCYL2,
SNAPC2, TGFBR3L, LRRC8E, MIR1251, MIR135A2, SLC9A7P1, MIR4303, FAM124B, TIMM10, SLC43A1, FBXW8, ALX1, TSPAN19, SLC6A15, CSRP2, ZDHHC17, UTP20, MYBPC1, LIN7A, LOC728739, PRDM4, PWP1, ASCL4, CEP83-DT, MIR5700,
GNB5, PPP1R12A, GAS2L3, PHLDA1, NAP1L1, PRPS2, MED13L, OTOGL, APAF1, MKRN9P, MELK, GLYATL1, TMPO-AS1, LOC643770, SELENOH, BTBD18, MED19, TMX2, SERPING1, MIR130A, CLP1, YPEL4, SNORA53, ZDHHC5, NTS,
RASSF9, RTN4RL2, SMTNL1, E2F7, WSCD2, ACSS3, PTPRQ, ACTR6, CHPT1, ERICH1, TMEM200B, RBM39, FBN3, MYO5C, IKBIP, CCDC174, BLTP3B, NR2C1, SNRPF, NTN4, METTL25, FAM111B, GRIP2, MIR4475, MIR4540,
MAP2K7, PLEKHG7, CLLU1-AS1, CLLU1, GLYAT, GLYATL2, TMPO, CTNND1, SLC25A3, LRRIQ1, MYO1H, GOLGA2P5, MIR1827, MIR492, KRT19P2, NDUFA12, SRSF4, SNORA16A, SNORA44, SNORA61, SNORD99, SNHG12, RAB42, RNU11, TRNAU1AP,
TAF12, OPRD1, CCER1, EPYC, LUM, KERA, FAM194C, CENPE, DNAJC8, ATP5IF1, XKR8, PPP1R8, RPA2, SCARNA1, STX12, THEMIS2, EYA3, MED18, CEP83, SESN2, SPATA2, RLIG1, TMTC3, CEP290, ZC3H11D,
NORAD, TRERNA1, UBE2V1, PEDS1, PEDS1-UBE2V1, TTC41P, GLIPR2, KIR2DL4, LOC728084, VEZT, WDR35, YTHDF2, GMEB1, FBXL13, TMX2-CTNND1, STAB2, MRPL42, SOCS2-AS1, SOCS2, CMKLR1, DOCK10, EPB41, LINC00615, DCN, IFI6,
FGR, KITLG, GALNT4, POC1B-GALNT4, MIR3194, SCAND1, RNF114, DUSP6, CEBPB, PHACTR4, ZFP91-CNTF, ZFP91, CNTF, OR10W1, OR9Q2, OR9I1, OR10Q1, OR6Q1, DPM1, KCNG1, MOCS3, MIR645, LOC100287846, BCAS4, RIPOR3,
PARD6B, SRRM4, NUDT4, TACR3, NEDD1, SNORD12B, SNORD12C, ZFAS1, SNORD12, ACACB, OR1S2, OR1S1, PHF20, FAM76A, SLC9A8, CD164L2, GPR3, PTAFR, SMPDL3B, SYTL1, LOC644961, TMEM222, ATP2B1, RPL21P28, WDR7,
LINC00293, CNBD2, ARFGEF2, POLR3B, GRHPR, AAR2, EPB41L1, OXR1, BTG1, LPXN, OR5B21, OR5B12, OR5B2, OR5B3, OR5B17, LOC283194, UBE2N, ADNP, ATP2B1-AS1, EBLN3P, ZNFX1, KCNB1, MED26, PRODH, MIR4476,
TTC7B, AHDC1, MAP3K6, FCN3, WASF2, MARCHF8, LINC00494, WDTC1, SLC9A1, POC1B, DDX27, RCC1, SNHG3, CSE1L, OR9Q1, CDK1, B4GALT5, MRLN, ESR2, ABTB3, CYP4F30P, SOX17, PAWR, ALKAL1, NPBWR1,
LINC01553, SNAI2, ANO4, KIRREL3, TCEA1, UBE2V2, FAM133CP, CISD1, ZWINT, TESC, MIR3924, SLC6A6, TOMM5, ZBTB5, LOC643339, TRMT10B, CEBPD, EXOSC3, EEA1, MOS, SBF1P1, RPS20, SNORD54, TENT5B, TRNP1,
SYNE2, MCM4, CFC1, LYPLA1, MRPL15, CELA3A, FGD6, PVT1, CLXN, TMCC3, PPDPFL, CCZ1, RP1, PCMTD1, TFAM, SNAI1, PREX1, FBXO10, LINC01619, STAU1, MYL9, RAB5IF, TGIF2-RAB5IF, SLA2, TGIF2,
CHCHD7, SDR16C5, PLAG1, SLC5A8, TMEM68, KDF1, TGS1, LINC00968, CYP7A1, PHYHIPL, PTGIS, ATP6V1H, NCOA3, LOC100131496, POLR1E, MDGA2, UBE2D1, IPMK, TAOK3, DSN1, LOC286177, LINC00588, TMTC2, BPNT2, SIGLEC5,
SYT1, PTPN1, UBXN2B, SFN, NUDC, SDCBP, PENK, MIR3616, RB1CC1, ATXN2, PIGV, ZDHHC18, ZMYND8, RGS20, NFATC2, KCNK15, CCN5, NDRG3, MIR3646, TTPAL, LINC00971, DLGAP4, NR0B2, GPN2, GPATCH3,
NSMAF, KIR2DS4, FAM13C, OPRK1, LINC01260, PKIG, SERINC3, NR1H4, OSER1-DT, RPS6KA1, MIR1976, HMGN2, FAM95C, RBM19, FITM2, GDAP1L1, R3HDML, FRMPD1, SLC25A51, LOC100507651, SLC16A9, ABCB5, OSER1, SULF2, TOX,
ZCCHC7, ALDH1B1, IGFBPL1, DHDDS, FAM201A, RIMS4, FAM27C, MTCL2, SLC2A10, TP53RK, DCAF10, CCDC6, PRKDC, BICC1, TTI1, LOC100288637, SLC35H1, ZNF663P, OCSTAMP, ELMO2, MKRN7P, ZNF334, CDH22, SLC12A5, ARID1A,
CD40, NCOA5, LOC100287792, TLDC2, ADIG, CA8, LYN, RAB2A, JPH2, ADA, RPRD1B, ANKRD18A, HNF4A, TGM2, SNORA71B, SNORA71C, SNORA71A, SNORA71E, SNHG17, SNORA71D, BPI, SNHG11, SNORA60, RALGAPB, WFDC12,
WFDC5, KCNS1, STK4, YWHAB, PI3, SEMG2, CRADD, PCDH7, SPIDR, MROH8, WFDC11, WFDC10A, WFDC9, UBE2C, TNNC2, WFDC6, EPPIN-WFDC6, SPINT3, EPPIN, WFDC13, WFDC10B, PLXNC1, SLPI, RBPJL, SYS1,
SDC4, TP53TG5, VSTM2L, LINC00489, SAMHD1, L3MBTL1, SRSF6, MYBL2, ST18, KIAA1755, GARIN6, STK4-DT, PABPC1L, SEMG1, ZBTB20, SLC13A3, PLTP, CTSA, PCIF1, SNX21, MMP9, RPN2, NNAT, BLCAP, MANBAL,
GHRH, WFDC2, PIGT, MATN4, CTNNBL1, IFT52, GTSF1L, NEU4, SACK1D, PPP1R16B, ACTR5, SLC32A1, PPFIA2, TOX2, TOMM34, ZSWIM1, SPATA25, NEURL2, DNTTIP1, WFDC3, ZSWIM3, ACOT8, ZNF335, SRC, DHX35,
FAM27B, USP32P1, DBNDD2, PTGER4P2-CDK2AP2P2, LBP, LOC339568, XKR4, ARHGAP40
